R9AL
Caenorhabditis elegans, Alliance of Genome Resources curated wild-type expression

Male sensory rays, neuron, striated rootlet

Identifier: WBbt:0003971
Parent terms: is a R9A; is a post-embryonic cell; part of ray 9 left

Genes expressed here (29):
- arl-13 (ADP-ribosylation factor-like protein 13B): (Nematoda Life Stage, in situ reporter) PMID:15314642
- arl-6 (ADP-ribosylation factor-like protein 6): (Nematoda Life Stage, in situ reporter) PMID:15314642
- bbs-1 (BBSome complex member BBS1): (Nematoda Life Stage, in situ reporter) PMID:14520415
- bbs-2 (BBSome complex member bbs-2): (Nematoda Life Stage, in situ reporter) PMID:14520415
- bbs-5 (BBSome complex member bbs-5): (Nematoda Life Stage, in situ reporter) PMID:15137946
- bbs-8 (Tetratricopeptide repeat protein 8): (Nematoda Life Stage, in situ reporter) PMID:14520415
- cat-2 (Biopterin-dependent aromatic amino acid hydroxylase family profile domain-containing protein;Tyrosine 3-monooxygenase): (Nematoda Life Stage, in situ reporter) PMID:10572056
- ceh-13 (Homeobox protein ceh-13): (Nematoda Life Stage, in situ reporter) PMID:12812794
- che-13 (Intraflagellar transport protein che-13): (Nematoda Life Stage, in situ reporter) PMID:12651157
- che-2 (WD_REPEATS_REGION domain-containing protein): (Nematoda Life Stage, in situ reporter) PMID:10518500
- dmd-3 (Doublesex- and mab-3-related transcription factor dmd-3): (Nematoda Life Stage, in situ reporter) PMID:18550714
- eat-20 (Abnormal pharyngeal pumping eat-20): (Nematoda Life Stage, immunohistochemistry) PMID:10655217
- eat-4 (Major facilitator superfamily (MFS) profile domain-containing protein;putative vesicular glutamate transporter eat-4): (Nematoda Life Stage, in situ reporter) PMID:33378642
- ida-1 (Receptor-type tyrosine-protein phosphatase-like ida-1): (Nematoda Life Stage, in situ reporter) PMID:11086294
- ins-2 (putative insulin-like peptide beta-type 2): (Nematoda Life Stage, in situ reporter) PMID:11274053
- ldb-1 (LIM domain-binding protein 1;LIM interaction domain-containing protein): (Nematoda Life Stage, in situ reporter) PMID:10993673
- lov-1 (Location of vulva defective 1): (Nematoda Life Stage, in situ reporter) PMID:10517638
- mab-20 (Semaphorin-2A): (Nematoda Life Stage, in situ reporter) PMID:10648234
- mab-21 (Protein male abnormal 21): (Nematoda Life Stage, in situ reporter) PMID:11500979
- mab-23 (DM domain-containing protein mab-23): (Nematoda Life Stage, in situ reporter) PMID:12231628
- mab-3 (Protein male abnormal 3): (Nematoda Life Stage, in situ reporter) PMID:11003845
- mec-6 (Mechanosensory abnormality protein 6): (Nematoda Life Stage, in situ reporter) PMID:12478294
- nphp-1 (Nephrocystin-1-like protein): (Nematoda Life Stage, in situ reporter) PMID:15659564
- osm-12 (BBSome complex member bbs-7): (Nematoda Life Stage, in situ reporter) PMID:14520415
- osm-5 (Intraflagellar transport protein 88 homolog): (Nematoda Life Stage, in situ reporter) PMID:11290289; (Nematoda Life Stage, immunohistochemistry) PMID:11290289
- pkd-2 (Polycystin-2): (Nematoda Life Stage, immunohistochemistry) PMID:11553327; (Nematoda Life Stage, in situ reporter) PMID:18261976; 2 more
- sop-3 (Mediator complex subunit 1;Mediator of RNA polymerase II transcription subunit 1.1): (Nematoda Life Stage, in situ reporter) PMID:11171401
- ten-1 (EGF-like domain-containing protein;Teneurin-1;Tox-GHH domain-containing protein): (Nematoda Life Stage, in situ reporter) PMID:15936327
- unc-130 (Forkhead box protein unc-130): (Nematoda Life Stage, in situ reporter) PMID:11018016
